Organism: Rattus norvegicus
Source: Rat Genome Database disease ontology annotations
Evidence codes: ISO sequence orthology

Genes annotated directly (2):
- Apc (APC regulator of WNT signaling pathway): ISO from OMIM; ISO from ClinVar PMID:10083733; ISO from ClinVar PMID:10713886
- C3 (complement C3): ISO from ClinVar PMID:25741868

Disease: Gastric Adenocarcinoma and Proximal Polyposis of the Stomach
Identifier: DOID:9002722
Synonyms: fundic gland polyposis; GAPPS; polyposis of gastric fundus without polyposis coli
Parent terms: is a gastric adenocarcinoma; is a Gastric Polyposis
